Organism: Drosophila melanogaster
Source: Alliance of Genome Resources disease annotations
Evidence codes: IEA electronic annotation

Associated genes (1):
- Hnf4 (Hepatocyte nuclear factor 4): implicated via orthology, IEA based on HNF4A (Hsa)

Disease: Fanconi renotubular syndrome 4
A Fanconi syndrome that has material basis in heterozygous mutation in the HNF4A gene on chromosome 20q13.
Identifier: DOID:0080760
Synonyms: Fanconi Renotubular Syndrome 4 with Maturity-Onset Diabetes of the Young; FRTS4; FRTS4 with MOD; FRTS4 with MODY
Parent terms: is a maturity-onset diabetes of the young; is a autosomal dominant disease; is a Fanconi syndrome
